Organism: Homo sapiens
Source: miEAA, NPInter mature

microRNAs (11):
hsa-miR-181a-2-3p, hsa-miR-495-3p, hsa-miR-222-3p, hsa-miR-381-3p, hsa-miR-323b-3p, hsa-miR-1265, hsa-miR-556-3p, hsa-miR-143-3p, hsa-miR-485-3p, hsa-miR-936, hsa-miR-548l

microRNA set: GPR85
